Organism: Homo sapiens
Source: miEAA, NPInter mature

microRNAs (3):
- hsa-miR-145-3p
- hsa-miR-382-5p
- hsa-miR-423-5p

microRNA set: NONHSAG003007
